Organism: Mus musculus
Source: Gene Ontology annotations
Aspect: biological process
Evidence codes: IEA electronic annotation; ISO sequence orthology; ISS sequence or structural similarity

Genes annotated directly (1):
- Wnt4 (WNT family member 4): involved in, IEA; ISO; ISS PMID:11283799

Further genes annotated to more specific terms (1):
Foxl2

GO term: female sex determination
The specification of female sex of an individual organism.
Identifier: GO:0030237
Parent terms: is a sex determination; part of multicellular organism development
Child terms with annotated genes: female somatic sex determination (1)
